terminal epithelium of testis
Drosophila melanogaster, Alliance of Genome Resources curated wild-type expression

A columnar epithelium inside the testis basal lamina in the terminal (basal) 10% of the testis.

Identifier: FBbt:00057013
Parent terms: is a cuboidal/columnar epithelium; is a gonadal sheath epithelium; is a male-specific anatomical entity; part of testis sheath
Child terms with annotated genes: terminal epithelial cell of testis (1)

Genes expressed here (1):
- lncRNA:CR45362 (long non-coding RNA:CR45362): (adult stage, RNA in situ) PMID:33720346

Further genes annotated to more specific terms (1):
- dsx (doublesex)
